response to interleukin-4
Homo sapiens, Harmonizome dataset GO Biological Process Annotations 2023

Any process that results in a change in state or activity of a cell or an organism (in terms of movement, secretion, enzyme production, gene expression, etc.) as a result of an interleukin-4 stimulus. (Gene Ontology, GO_0070670)

Link: http://amigo.geneontology.org/amigo/term/GO_0070670
Set type: biological process
Association: gene-biological process associations from curated gene annotations
Measurement: association by literature curation

Genes (10):
XBP1, GATA3, XCL1, DCSTAMP, JAK3, SHPK, LEF1, CITED1, TCF7, RUFY4
